# UBTF (upstream binding transcription factor) (part 3 of 4)

Organism: Homo sapiens
Source: TFLink, small- and large-scale evidence

Targets, continued:
MT-ATP6, MT-ATP8, MT-CO2, MT-CYB, MT-ND1, MT-ND3, MT-ND4, MT-ND4L, MT-ND5, MT1E, MT1F, MT1M, MT1X, MT2A, MTA2, MTA3, MTAP, MTARC1, MTARC2, MTBP, MTCH1, MTCH2, MTCL1, MTCL2, MTCP1,
MTDH, MTERF1, MTERF2, MTERF3, MTERF4, MTF1, MTF2, MTFMT, MTFP1, MTFR1, MTG1, MTG2, MTHFD1, MTHFD1L, MTHFD2, MTHFD2L, MTHFR, MTHFS, MTIF2, MTIF3, MTMR10, MTMR12, MTMR14, MTMR2, MTMR4,
MTMR8, MTMR9, MTNAP1, MTNR1B, MTO1, MTOR, MTPAP, MTPN, MTR, MTRES1, MTREX, MTRF1L, MTRFR, MTRR, MTSS1, MTSS2, MTTP, MTURN, MTUS1, MTUS2, MTX1, MTX2, MTX3, MUC1, MUC5B,
MUC6, MUL1, MUS81, MUTYH, MVB12A, MVD, MVK, MVP, MX1, MX2, MXD1, MXD3, MXD4, MXI1, MXRA5, MXRA7, MYADM, MYB, MYBBP1A, MYBL1, MYBL2, MYC, MYCBP, MYCBP2, MYCL,
MYCN, MYD88, MYDGF, MYEF2, MYEOV, MYG1, MYH10, MYH7B, MYH9, MYL11, MYL12A, MYL12B, MYL3, MYL4, MYL5, MYL6B, MYLIP, MYLK, MYLK4, MYNN, MYO10, MYO15B, MYO18A, MYO18B, MYO19,
MYO1B, MYO1C, MYO1D, MYO1E, MYO3A, MYO5A, MYO5B, MYO5C, MYO6, MYO7A, MYO9A, MYO9B, MYOCD, MYOF, MYOM2, MYOM3, MYORG, MYPOP, MYRF, MYSM1, MYT1, MYZAP, MZB1, MZF1, MZT1,
MZT2A, N4BP2, N4BP2L1, N4BP3, NAA10, NAA15, NAA16, NAA20, NAA30, NAA35, NAA38, NAA40, NAA50, NAA60, NAA80, NAAA, NAALADL2, NAB1, NAB2, NABP1, NABP2, NACA, NACC1, NACC2, NADK,
NADK2, NADSYN1, NAE1, NAF1, NAGA, NAGK, NAGLU, NAGPA, NAGS, NAIF1, NALCN, NALF1, NAMPT, NANOS1, NANOS3, NANP, NANS, NAP1L1, NAP1L2, NAP1L4, NAP1L5, NAPA, NAPB, NAPEPLD, NAPG,
NAPRT, NARF, NARS1, NARS2, NASP, NAT10, NAT9, NATD1, NAV1, NAXE, NBAS, NBDY, NBEAL2, NBL1, NBN, NBPF1, NBPF11, NBPF12, NBPF14, NBPF15, NBPF19, NBPF26, NBPF9, NBR1, NCALD,
NCAM1, NCAM2, NCAPD2, NCAPD3, NCAPG, NCAPG2, NCAPH, NCAPH2, NCBP1, NCBP2, NCBP2AS2, NCBP3, NCDN, NCEH1, NCK1, NCK2, NCKAP1, NCKAP1L, NCKAP5L, NCKIPSD, NCLN, NCOA1, NCOA2, NCOA3, NCOA5,
NCOA6, NCOA7, NCOR1, NCOR2, NCR1, NCR2, NCR3LG1, NCS1, NCSTN, NDC80, NDE1, NDEL1, NDFIP1, NDFIP2, NDNF, NDOR1, NDRG1, NDRG2, NDRG3, NDRG4, NDST1, NDST2, NDST3, NDUFA1, NDUFA10,
NDUFA11, NDUFA12, NDUFA13, NDUFA2, NDUFA5, NDUFA6, NDUFA7, NDUFA9, NDUFAB1, NDUFAF1, NDUFAF3, NDUFAF4, NDUFAF5, NDUFAF6, NDUFAF7, NDUFAF8, NDUFB1, NDUFB10, NDUFB3, NDUFB5, NDUFB6, NDUFB7, NDUFB8, NDUFB9, NDUFC1,
NDUFC2, NDUFC2-KCTD14, NDUFS1, NDUFS2, NDUFS3, NDUFS4, NDUFS5, NDUFS6, NDUFS7, NDUFV1, NDUFV2, NDUFV3, NEBL, NECAB1, NECAB2, NECAB3, NECAP2, NECTIN1, NECTIN2, NECTIN3, NECTIN4, NEDD1, NEDD4, NEDD4L, NEDD8,
NEDD8-MDP1, NEDD9, NEFL, NEFM, NEGR1, NEIL2, NEK11, NEK2, NEK4, NEK5, NEK6, NEK7, NEK8, NEK9, NELFA, NELFB, NELFCD, NELFE, NELL2, NEMF, NEMP1, NEMP2, NENF, NEO1, NES,
NET1, NEU1, NEU3, NEURL1, NEURL2, NEURL3, NEURL4, NEUROD4, NEUROG2, NEUROG3, NEXN, NF1, NF2, NFASC, NFAT5, NFATC1, NFATC2, NFATC2IP, NFATC3, NFATC4, NFE2, NFE2L1, NFE2L2, NFE2L3, NFIA,
NFIB, NFIC, NFIL3, NFIX, NFKB1, NFKB2, NFKBIA, NFKBIB, NFKBID, NFKBIE, NFKBIL1, NFKBIZ, NFRKB, NFS1, NFU1, NFX1, NFYA, NFYB, NFYC, NGDN, NGF, NGFR, NGLY1, NGRN, NHEJ1,
NHERF1, NHERF2, NHLRC2, NHLRC3, NHLRC4, NHP2, NHSL1, NHSL3, NIBAN1, NIBAN2, NIBAN3, NICN1, NICOL1, NID1, NIF3L1, NIM1K, NIN, NINJ1, NINJ2, NINL, NIP7, NIPA1, NIPA2, NIPAL1, NIPAL2,
NIPAL3, NIPAL4, NIPBL, NIPSNAP2, NIPSNAP3A, NIPSNAP3B, NISCH, NIT1, NIT2, NKAIN1, NKAIN2, NKAIN3, NKAIN4, NKAP, NKAPD1, NKD2, NKIRAS1, NKTR, NKX2-1, NKX2-2, NKX3-1, NKX3-2, NKX6-1, NLE1, NLGN1,
NLGN2, NLK, NLN, NLRC5, NLRP1, NLRP3, NLRX1, NMB, NMD3, NME1, NME2, NME3, NME4, NME6, NME7, NMNAT1, NMNAT2, NMNAT3, NMRAL1, NMRK1, NMT1, NMT2, NMU, NMUR1, NOA1,
NOAZFP, NOB1, NOC2L, NOC3L, NOC4L, NOCT, NOD1, NOD2, NOG, NOL10, NOL11, NOL12, NOL3, NOL4, NOL4L, NOL7, NOL8, NOL9, NOLC1, NOM1, NOP10, NOP14, NOP16, NOP2, NOP53,
NOP56, NOP58, NOP9, NOS1AP, NOSIP, NOTCH1, NOTCH2NLA, NOTUM, NOVA1, NOX4, NOX5, NOXA1, NOXO1, NPAS1, NPAT, NPB, NPBWR2, NPC1, NPC2, NPDC1, NPEPL1, NPEPPS, NPHP3, NPHP4, NPHS1,
NPIPB2, NPL, NPLOC4, NPM1, NPM2, NPM3, NPNT, NPPB, NPPC, NPR2, NPR3, NPRL2, NPRL3, NPTX1, NPTXR, NPW, NPY1R, NQO1, NQO2, NR0B2, NR1D2, NR1H2, NR1H3, NR1I2, NR2C1,
NR2C2, NR2F1, NR2F2, NR2F6, NR3C1, NR4A1, NR4A2, NR4A3, NR6A1, NRARP, NRBF2, NRBP1, NRBP2, NRDC, NREP, NRF1, NRG1, NRG2, NRGN, NRIP1, NRM, NRN1, NRN1L, NRP1, NRP2,
NRROS, NRSN2, NRTN, NRXN2, NRXN3, NSA2, NSD1, NSD2, NSD3, NSDHL, NSFL1C, NSG1, NSG2, NSL1, NSMAF, NSMCE2, NSMCE3, NSMCE4A, NSMF, NSRP1, NSUN2, NSUN3, NSUN4, NSUN5, NSUN6,
NT5C, NT5C1A, NT5C1B, NT5C2, NT5C3A, NT5C3B, NT5DC1, NT5DC2, NT5DC3, NT5DC4, NT5E, NT5M, NTAQ1, NTF4, NTHL1, NTM, NTMT1, NTN3, NTN4, NTNG1, NTRK1, NTRK2, NTSR1, NUAK2, NUB1,
NUBP1, NUBP2, NUBPL, NUCB1, NUCB2, NUCKS1, NUCLEOLIN, NUDC, NUDCD1, NUDCD2, NUDCD3, NUDT1, NUDT10, NUDT11, NUDT15, NUDT16L1, NUDT17, NUDT18, NUDT19, NUDT2, NUDT21, NUDT3, NUDT4, NUDT4B, NUDT5,
NUDT6, NUDT7, NUDT8, NUDT9, NUF2, NUFIP1, NUFIP2, NUMA1, NUMB, NUMBL, NUP107, NUP133, NUP153, NUP155, NUP160, NUP188, NUP210, NUP214, NUP35, NUP37, NUP42, NUP43, NUP50, NUP54, NUP58,
NUP62CL, NUP85, NUP88, NUP93, NUP98, NUPR1, NUS1, NUSAP1, NUTF2, NUTM1, NVL, NWD1, NXF1, NXN, NXPE3, NXPH1, NXPH2, NXPH3, NXT1, NYAP1, OAF, OARD1, OAS2, OAS3, OAT,
OAZ1, OAZ2, OAZ3, OBI1, OBSCN-AS1, OBSL1, OCC1, OCEL1, OCIAD1, OCRL, ODAD1, ODAD2, ODAD3, ODAD4, ODAPH, ODC1, ODF2, ODR4, OFD1, OGA, OGDH, OGFOD1, OGFOD2, OGFOD3, OGFR,
OGFRL1, OGG1, OGT, OIP5, OLA1, OLFML2A, OLFML2B, OLIG1, OMA1, ONECUT1, ONECUT2, OPA1, OPA3, OPHN1, OPLAH, OPN3, OPRD1, OPRL1, OPTN, OR1M1, OR2AT4, ORAI1, ORAI3, ORC1, ORC2,
ORC3, ORC4, ORC5, ORC6, ORMDL1, ORMDL2, ORMDL3, OS9, OSBP2, OSBPL10, OSBPL11, OSBPL1A, OSBPL3, OSBPL5, OSBPL6, OSBPL7, OSBPL8, OSBPL9, OSCAR, OSCP1, OSER1, OSGEP, OSGEPL1, OSGIN2, OSMR,
OSR1, OSR2, OST4, OSTC, OSTF1, OSTM1, OTOF, OTOP2, OTP, OTUB1, OTUB2, OTUD1, OTUD3, OTUD4, OTUD5, OTUD6B, OTUD7B, OTULIN, OTX1, OTX2, OVGP1, OVOL2, OXA1L, OXCT1, OXLD1,
OXNAD1, OXR1, OXSM, OXSR1, OXTR, P2RX1, P2RX3, P2RX4, P2RX5, P2RX6, P2RY1, P2RY2, P3H1, P3H2, P3H3, P3H4, P4HA1, P4HA2, P4HA3, P4HB, P4HTM, PA2G4, PAAF1, PAAT, PABIR1,
PABIR2, PABPC1, PABPC1L, PABPC4, PABPC4L, PABPN1, PACC1, PACRG, PACRGL, PACS1, PACS2, PACSIN1, PACSIN2, PACSIN3, PADI1, PAFAH1B1, PAFAH1B2, PAFAH2, PAG1, PAGR1, PAICS, PAIP1, PAIP2, PAIP2B, PAK1,
PAK1IP1, PAK2, PAK3, PAK6, PALB2, PALD1, PALLD, PALM2AKAP2, PALM3, PALMD, PALS1, PALS2, PAM, PAM16, PAMR1, PAN2, PAN3, PANK2, PANK3, PANK4, PANO1, PANX1, PANX2, PAOX, PAPOLA,
PAPSS1, PAPSS2, PAQR3, PAQR4, PAQR9, PARD3, PARD3B, PARD6A, PARD6B, PARG, PARK7, PARL, PARM1, PARN, PARP1, PARP10, PARP11, PARP12, PARP14, PARP15, PARP16, PARP2, PARP3, PARP4, PARP6,
PARP9, PARPBP, PARVA, PASK, PATJ, PATL1, PATL2, PATZ1, PAWR, PAX2, PAX5, PAX6, PAX7, PAX9, PAXBP1, PAXIP1, PAXX, PBDC1, PBK, PBRM1, PBX1, PBX2, PBX3, PC, PCBD1,
PCBD2, PCBP1, PCBP2, PCBP3, PCBP4, PCCA, PCCB, PCDH1, PCDH7, PCDH9, PCDHA13, PCDHAC1, PCDHAC2, PCDHB2, PCDHGA1, PCDHGA7, PCDHGC5, PCED1A, PCED1B, PCF11, PCGF1, PCGF2, PCGF3, PCGF5, PCGF6,
PCID2, PCK1, PCK2, PCLAF, PCM1, PCMT1, PCMTD1, PCMTD2, PCNA, PCNP, PCNT, PCNX1, PCNX2, PCNX3, PCNX4, PCOLCE, PCSK1, PCSK4, PCSK5, PCSK7, PCSK9, PCTP, PCYOX1, PCYOX1L, PCYT1A,
PCYT2, PDAP1, PDCD1, PDCD10, PDCD11, PDCD2, PDCD2L, PDCD5, PDCD6, PDCD6IP, PDCD7, PDCL3, PDE11A, PDE12, PDE1B, PDE1C, PDE2A, PDE3A, PDE3B, PDE4A, PDE4C, PDE4D, PDE4DIP, PDE5A, PDE6D,
PDE7A, PDE8A, PDF, PDGFA, PDGFB, PDGFC, PDGFD, PDGFRA, PDGFRB, PDHA1, PDHX, PDIA3, PDIA4, PDIA5, PDIA6, PDIK1L, PDK1, PDK2, PDK3, PDLIM1, PDLIM2, PDLIM3, PDLIM5, PDLIM7, PDP1,
PDP2, PDPK1, PDPN, PDRG1, PDS5A, PDS5B, PDSS1, PDSS2, PDXDC1, PDXK, PDXP, PDZD2, PDZD7, PDZD8, PDZRN3, PEA15, PEAK1, PEAK3, PEAR1, PEBP4, PEDS1, PEDS1-UBE2V1, PEF1, PEG10, PELI1,
PELI2, PELI3, PELO, PELP1, PEMT, PEPD, PER1, PER2, PER3, PERCC1, PERM1, PERP, PES1, PET100, PET117, PEX1, PEX10, PEX11A, PEX11B, PEX12, PEX13, PEX14, PEX16, PEX19, PEX2,
PEX26, PEX3, PEX39, PEX5, PEX5L, PEX6, PEX7, PFAS, PFDN2, PFDN4, PFDN6, PFKFB2, PFKFB3, PFKFB4, PFKL, PFKM, PFN1, PFN2, PFN4, PGAM1, PGAM5, PGAP2, PGAP3, PGAP4, PGAP6,
PGBD1, PGBD2, PGBD3, PGBD4, PGBD5, PGCKA1, PGD, PGF, PGGHG, PGGT1B, PGLS, PGM1, PGM2, PGM3, PGP, PGPEP1, PGR, PGRMC2, PGS1, PHACTR2, PHACTR4, PHAX, PHB1, PHB2, PHC1,
PHC2, PHETA1, PHF1, PHF10, PHF11, PHF12, PHF13, PHF14, PHF2, PHF20, PHF20L1, PHF21A, PHF23, PHF3, PHF5A, PHF6, PHF7, PHF8, PHGDH, PHIP, PHKA2, PHKB, PHKG2, PHLDA1, PHLDA2,
PHLDA3, PHLDB1, PHLDB3, PHLPP1, PHLPP2, PHOSPHO1, PHOSPHO2, PHPT1, PHRF1, PHTF1, PHTF2, PHYH, PHYHIP, PI4KA, PI4KB, PIANP, PIAS1, PIAS2, PIAS3, PIAS4, PIBF1, PICALM, PIDD1, PIERCE1, PIERCE2,
PIEZO1, PIF1, PIGA, PIGB, PIGBOS1, PIGC, PIGF, PIGG, PIGH, PIGK, PIGL, PIGM, PIGN, PIGO, PIGP, PIGQ, PIGS, PIGU, PIGV, PIGW, PIGX, PIGY, PIGZ, PIH1D1, PIH1D2,
PIK3AP1, PIK3C2A, PIK3C2B, PIK3C3, PIK3CA, PIK3CB, PIK3CD, PIK3IP1, PIK3R1, PIK3R2, PIK3R3, PIK3R4, PIKFYVE, PIM1, PIM3, PIMREG, PIN1, PINK1, PINLYP, PINX1, PIP4K2A, PIP4K2B, PIP4K2C, PIP4P2, PIP5K1A,
PIP5K1B, PIP5K1C, PIP5KL1, PIPOX, PIR, PISD, PITHD1, PITPNA, PITPNB, PITPNC1, PITPNM1, PITPNM2, PITRM1, PITX1, PITX2, PIWIL4, PJA1, PJA2, PJVK, PKD1, PKD2, PKD2L2, PKDCC, PKIA, PKIB,
PKIG, PKM, PKMYT1, PKN1, PKN2, PKN3, PKNOX1, PKNOX2, PKP1, PKP2, PKP3, PKP4, PLA2G12A, PLA2G4B, PLA2G4C, PLA2G6, PLA2G7, PLAA, PLAAT1, PLAAT3, PLAAT5, PLAC8, PLAC9, PLAG1, PLAGL1,
PLAGL2, PLAT, PLAU, PLAUR, PLBD2, PLCB1, PLCB2, PLCB3, PLCB4, PLCD1, PLCD3, PLCG1, PLCG2, PLCH1, PLCH2, PLCL1, PLCXD1, PLCXD2, PLD1, PLD2, PLD3, PLD5, PLD6, PLEC, PLEK2,
PLEKHA1, PLEKHA2, PLEKHA3, PLEKHA5, PLEKHA6, PLEKHA7, PLEKHA8, PLEKHB2, PLEKHF1, PLEKHF2, PLEKHG1, PLEKHG2, PLEKHG3, PLEKHG4, PLEKHG5, PLEKHH1, PLEKHH3, PLEKHJ1, PLEKHM1, PLEKHM2, PLEKHM3, PLEKHN1, PLEKHO1, PLEKHO2, PLGRKT,
PLK1, PLK3, PLK4, PLK5, PLLP, PLOD1, PLPBP, PLPP1, PLPP2, PLPP3, PLPP5, PLPP6, PLPPR2, PLPPR3, PLPPR5, PLRG1, PLS1, PLSCR1, PLSCR2, PLSCR3, PLSCR4, PLTP, PLVAP, PLXDC1, PLXDC2,
PLXNA2, PLXNA3, PLXNA4, PLXNB1, PLXNB2, PLXNB3, PLXNC1, PLXND1, PM20D2, PMAIP1, PMEL, PMEPA1, PMF1, PML, PMM1, PMP22, PMPCA, PMPCB, PMS1, PMS2, PMVK, PNCK, PNISR, PNKD, PNKP,
PNMA1, PNMA2, PNMA3, PNMA8A, PNMA8C, PNMT, PNN, PNO1, PNP, PNPLA3, PNPLA5, PNPLA6, PNPLA7, PNPLA8, PNPO, PNRC1, PNRC2, POC1A, POC1B, POC5, PODNL1, PODXL, PODXL2, POFUT1, POFUT2,
POFUT3, POFUT4, POGK, POGLUT1, POGLUT2, POGLUT3, POLA1, POLB, POLD2, POLD3, POLD4, POLDIP2, POLDIP3, POLE, POLE2, POLE3, POLE4, POLG, POLG2, POLH, POLI, POLK, POLL, POLM, POLN,
POLR1B, POLR1C, POLR1D, POLR1E, POLR1F, POLR1G, POLR1H, POLR2A, POLR2B, POLR2D, POLR2E, POLR2G, POLR2H, POLR2I, POLR2L, POLR2M, POLR3A, POLR3B, POLR3C, POLR3D, POLR3E, POLR3F, POLR3G, POLR3GL, POLR3K,
POLRMT, POM121, POM121L2, POMC, POMGNT1, POMGNT2, POMK, POMP, POMT2, POMZP3, PON2, POP1, POP4, POP5, POP7, POPDC1, POPDC3, PORCN, POT1, POU2AF3, POU2F2, POU2F3, POU3F1, POU3F2, POU4F1,
POU4F2, POU6F1, PPA1, PPA2, PPAN, PPARA, PPARD, PPARG, PPARGC1B, PPAT, PPCDC, PPCS, PPDPF, PPEF1, PPFIA1, PPFIA3, PPFIA4, PPFIBP1, PPFIBP2, PPHLN1, PPIB, PPIC, PPID, PPIE, PPIF,
PPIG, PPIH, PPIL2, PPIL3, PPIL4, PPIL6, PPIP5K2, PPL, PPM1A, PPM1B, PPM1D, PPM1E, PPM1F, PPM1G, PPM1H, PPM1J, PPM1K, PPM1L, PPM1M, PPME1, PPOX, PPP1CA, PPP1CB, PPP1CC, PPP1R10,
PPP1R11, PPP1R12A, PPP1R12B, PPP1R12C, PPP1R13B, PPP1R14A, PPP1R14B, PPP1R14C, PPP1R15A, PPP1R15B, PPP1R16A, PPP1R16B, PPP1R18, PPP1R1B, PPP1R2, PPP1R26, PPP1R35, PPP1R36, PPP1R3B, PPP1R3C, PPP1R3D, PPP1R3E, PPP1R3G, PPP1R42, PPP1R7,
PPP1R8, PPP1R9A, PPP1R9B, PPP2CA, PPP2CB, PPP2R1A, PPP2R1B, PPP2R2A, PPP2R2C, PPP2R2D, PPP2R3A, PPP2R3B, PPP2R3C, PPP2R5A, PPP2R5B, PPP2R5C, PPP2R5D, PPP2R5E, PPP3CA, PPP3CB, PPP3CC, PPP3R1, PPP4C, PPP4R1, PPP4R2,
PPP4R3A, PPP4R3B, PPP4R4, PPP5C, PPP5D1P, PPP6C, PPP6R1, PPP6R3, PPRC1, PPT1, PPT2, PPTC7, PPWD1, PQBP1, PRADC1, PRAF2, PRAG1, PRAM1, PRAME, PRC1, PRCC, PRCD, PRCP, PRDM1, PRDM10,
PRDM11, PRDM12, PRDM14, PRDM15, PRDM2, PRDM4, PRDM5, PRDM8, PRDX1, PRDX2, PRDX5, PRDX6, PREB, PRELID1, PRELID2, PRELID3A, PRELID3B, PREP, PREPL, PREX1, PRH1, PRICKLE1, PRICKLE2, PRICKLE4, PRIM1,
PRIM2, PRIMA1, PRIMPOL, PRKAA1, PRKAA2, PRKAB1, PRKAB2, PRKACA, PRKACB, PRKAG1, PRKAG2, PRKAR1A, PRKAR2A, PRKAR2B, PRKCA, PRKCB, PRKCD, PRKCE, PRKCH, PRKCI, PRKCQ, PRKCSH, PRKCZ, PRKD1, PRKD2,
PRKD3, PRKDC, PRKG1, PRKN, PRKRA, PRKRIP1, PRLR, PRMT2, PRMT3, PRMT5, PRMT6, PRMT7, PRMT8, PRMT9, PRNP, PROCA1, PROCR, PROKR1, PROM1, PRORP, PROS1, PROSER1, PROSER2, PROSER3, PRP4K,
PRPF18, PRPF19, PRPF3, PRPF38A, PRPF38B, PRPF39, PRPF4, PRPF40A, PRPF6, PRPF8, PRPS2, PRPSAP1, PRPSAP2, PRR11, PRR12, PRR13, PRR14, PRR14L, PRR15, PRR16, PRR19, PRR3, PRR4, PRR5L, PRR7,
PRRC1, PRRC2A, PRRC2B, PRRC2C, PRRG2, PRRG4, PRRT1, PRRT2, PRRT4, PRRX1, PRSS12, PRSS16, PRSS27, PRSS35, PRSS50, PRSS56, PRSS8, PRTFDC1, PRTG, PRUNE1, PRUNE2, PRXL2A, PRXL2B, PRXL2C, PSAT1,
PSCA, PSD, PSD2, PSD3, PSEN1, PSEN2, PSENEN, PSKH1, PSMA1, PSMA2, PSMA3, PSMA4, PSMA5, PSMA6, PSMA7, PSMB1, PSMB10, PSMB3, PSMB4, PSMB5, PSMB6, PSMB7, PSMB8, PSMB9, PSMC2,
PSMC3, PSMC3IP, PSMC4, PSMC5, PSMD1, PSMD10, PSMD11, PSMD12, PSMD13, PSMD14, PSMD2, PSMD3, PSMD4, PSMD5, PSMD6, PSMD7, PSMD8, PSMD9, PSME1, PSME2, PSME3, PSME3IP1, PSME4, PSMF1, PSMG1,
PSMG2, PSMG3, PSMG4, PSORS1C1, PSPH, PSRC1, PSTK, PSTPIP2, PTAR1, PTBP1, PTBP2, PTBP3, PTCD1, PTCD2, PTCH1, PTCH2, PTDSS1, PTDSS2, PTEN, PTER, PTGDR2, PTGDS, PTGER1, PTGER2, PTGER3,
PTGER4, PTGES, PTGES2, PTGES3, PTGES3L, PTGFR, PTGFRN, PTGIR, PTGIS, PTGR3, PTGS2, PTH1R, PTHLH, PTK2, PTK2B, PTK6, PTK7, PTMA, PTMS, PTN, PTOV1, PTP4A1, PTP4A2, PTP4A3, PTPA,
PTPDC1, PTPMT1, PTPN1, PTPN11, PTPN12, PTPN13, PTPN18, PTPN20, PTPN21, PTPN23, PTPN4, PTPN5, PTPN6, PTPN7, PTPN9, PTPRA, PTPRB, PTPRD, PTPRE, PTPRF, PTPRG, PTPRJ, PTPRK, PTPRM, PTPRN2,
PTPRO, PTPRS, PTPRU, PTPRZ1, PTRH1, PTRH2, PTRHD1, PTTG1, PTTG1IP, PUDP, PUM1, PUM2, PURA, PURB, PURG, PUS1, PUS10, PUS7, PUS7L, PUSL1, PVR, PWWP2A, PWWP2B, PWWP3A, PXDN,
PXK, PXMP2, PXMP4, PXN, PXT1, PYCARD, PYCR1, PYCR2, PYCR3, PYGB, PYGL, PYGO1, PYGO2, PYM1, PYROXD1, PYROXD2, PYURF, QDPR, QKI, QNG1, QPCT, QPCTL, QRFP, QRFPR, QRICH1,
QRSL1, QSER1, QSOX1, QTGAL, QTMAN, QTRT1, R3HCC1, R3HCC1L, R3HDM2, R3HDM4, RAB10, RAB11A, RAB11B, RAB11FIP1, RAB11FIP2, RAB11FIP3, RAB11FIP5, RAB12, RAB13, RAB15, RAB18, RAB1A, RAB20, RAB21, RAB23,
RAB26, RAB27A, RAB2B, RAB30, RAB31, RAB32, RAB33B, RAB34, RAB35, RAB38, RAB39A, RAB3B, RAB3C, RAB3D, RAB3GAP1, RAB3GAP2, RAB3IL1, RAB3IP, RAB40B, RAB40C, RAB42, RAB4A, RAB4B, RAB5A, RAB5B,
RAB5C, RAB5IF, RAB6A, RAB6B, RAB6D, RAB7A, RAB8A, RAB8B, RAB9A, RABAC1, RABEP1, RABEP2, RABEPK, RABGAP1, RABGAP1L, RABGEF1, RABGGTA, RABIF, RABL2A, RABL3, RABL6, RAC1, RAC2, RAC3, RACGAP1,
RAD1, RAD17, RAD21, RAD21L1, RAD23A, RAD23B, RAD50, RAD51, RAD51AP1, RAD51AP2, RAD51C, RAD51D, RAD52, RAD54B, RAD54L, RAD9A, RAD9B, RADIL, RAE1, RAET1E, RAET1G, RAET1L, RAF1, RAG1, RAI1,
RAI14, RALA, RALB, RALBP1, RALGAPA1, RALGAPB, RALGDS, RALGPS1, RALGPS2, RALY, RAMAC, RAMP2, RAN, RANBP1, RANBP10, RANBP17, RANBP2, RANBP3, RANBP6, RANBP9, RANGRF, RAP1B, RAP1GAP, RAP1GAP2, RAP1GDS1,
RAP2B, RAP2C, RAPGEF1, RAPGEF2, RAPGEF3, RAPGEF4, RAPGEF5, RAPGEF6, RAPGEFL1, RAPH1, RARA, RARB, RARG, RARRES1, RARS1, RARS2, RASA1, RASA2, RASA3, RASAL2, RASD1, RASD2, RASGEF1B, RASGEF1C, RASGRF1,
RASGRP1, RASGRP2, RASGRP4, RASIP1, RASL10A, RASL10B, RASL11A, RASL11B, RASSF1, RASSF3, RASSF4, RASSF5, RASSF7, RASSF8, RAVER1, RAVER2, RB1, RBAK, RBAK-RBAKDN, RBBP4, RBBP5, RBBP6, RBBP7, RBBP8, RBBP9,
RBCK1, RBFA, RBFOX2, RBIS, RBL1, RBL2, RBM12, RBM12B, RBM14, RBM15, RBM15B, RBM17, RBM18, RBM19, RBM20, RBM22, RBM25, RBM26, RBM27, RBM28, RBM3, RBM33, RBM38, RBM39, RBM4,
RBM42, RBM43, RBM45, RBM47, RBM48, RBM5, RBM6, RBM7, RBM8A, RBMS1, RBMS3, RBMX, RBP1, RBP4, RBP5, RBPJ, RBPJL, RBPMS, RBPMS2, RBSN, RBX1, RC3H1, RC3H2, RCAN1, RCAN2,
RCAN3, RCBTB1, RCBTB2, RCC1, RCC2, RCCD1, RCE1, RCHY1, RCL1, RCN1, RCN2, RCOR1, RCOR2, RCOR3, RCSD1, RDH10, RDH11, RDH13, RDH14, RDH5, RDM1, RDX, RECK, RECQL, RECQL4,
REDIC1, REEP1, REEP2, REEP3, REEP4, REEP6, REL, RELA, RELB, RELCH, RELL1, RELN, RELT, REPIN1, REPS1, REPS2, RER1, RERE, RERG, RESF1, RESP18, RETREG1, RETREG2, RETREG3, RETSAT,
REV1, REV3L, REX1BD, REXO1, REXO2, REXO4, REXO5, RFC1, RFC2, RFC4, RFESD, RFFL, RFK, RFLNA, RFNG, RFT1, RFTN1, RFWD3, RFX1, RFX3, RFX4, RFX7, RFX8, RFXANK, RGL1,
RGL2, RGMA, RGMB, RGP1, RGS10, RGS12, RGS14, RGS16, RGS17, RGS19, RGS2, RGS20, RGS3, RGS5, RGS6, RGS7, RGS7BP, RGS9, RGS9BP, RHBDD1, RHBDD2, RHBDD3, RHBDF1, RHBDF2, RHBDL1,
RHBDL2, RHBDL3, RHBG, RHCE, RHEB, RHEBL1, RHNO1, RHOA, RHOB, RHOBTB1, RHOBTB3, RHOC, RHOD, RHOF, RHOG, RHOJ, RHOT1, RHOT2, RHOU, RHOV, RHPN1, RHPN2, RIBC1, RIC1, RIC8A,
RIC8B, RICTOR, RIDA, RIF1, RIGI, RILP, RILPL1, RILPL2, RIMKLA, RIMKLB, RIMOC1, RIMS1, RIMS2, RIMS3, RIMS4, RIN1, RIN3, RING1, RINL, RINT1, RIOK1, RIOK2, RIOK3, RIOX1, RIOX2,
RIPK1, RIPK2, RIPOR1, RIPOR2, RIPOR3, RIPPLY2, RIPPLY3, RITA1, RLF, RLIG1, RMC1, RMDN1, RMDN2, RMND1, RMND5B, RMP64, RNASE11, RNASE4, RNASEH1, RNASEH2A, RNASEH2B, RNASEH2C, RNASEK, RNASEK-C17orf49, RNASET2,
RND2, RND3, RNF10, RNF103, RNF11, RNF111, RNF113A, RNF114, RNF115, RNF121, RNF122, RNF123, RNF126, RNF128, RNF13, RNF130, RNF135, RNF138, RNF139, RNF14, RNF141, RNF144A, RNF144B, RNF146, RNF149,
RNF150, RNF152, RNF157, RNF166, RNF167, RNF168, RNF169, RNF170, RNF175, RNF180, RNF181, RNF182, RNF185, RNF187, RNF19B, RNF2, RNF20, RNF207, RNF208, RNF212, RNF213, RNF214, RNF215, RNF216, RNF217,
RNF220, RNF225, RNF24, RNF31, RNF32, RNF34, RNF38, RNF4, RNF40, RNF41, RNF43, RNF44, RNF6, RNF7, RNF8, RNFT1, RNFT2, RNGTT, RNH1, RNLS, RNMT, RNPEP, RNPEPL1, RNPS1, RO60,
ROBO1, ROBO2, ROBO3, ROBO4, ROCK1, ROCK2, ROGDI, ROM1, ROMO1, ROPN1L, ROR1, ROR2, RP2, RP9, RPA1, RPA2, RPA3, RPAIN, RPAP1, RPAP2, RPAP3, RPF1, RPF2, RPGR, RPGRIP1,
RPGRIP1L, RPIA, RPL10, RPL10A, RPL11, RPL12, RPL13, RPL13A, RPL14, RPL15, RPL17, RPL17-C18orf32, RPL18, RPL18A, RPL19, RPL21, RPL22, RPL22L1, RPL23, RPL24, RPL26, RPL26L1, RPL27, RPL27A, RPL28,
RPL29, RPL3, RPL30, RPL31, RPL32, RPL35, RPL35A, RPL36, RPL36AL, RPL37, RPL37A, RPL38, RPL39, RPL39L, RPL3L, RPL4, RPL41, RPL5, RPL6, RPL7, RPL7A, RPL7L1, RPL8, RPL9, RPLP0,
RPLP1, RPLP2, RPN1, RPN2, RPP14, RPP21, RPP25L, RPP38, RPP40, RPRD1A, RPRD1B, RPRML, RPS10, RPS10-NUDT3, RPS11, RPS12, RPS13, RPS14, RPS15, RPS15A, RPS16, RPS17, RPS18, RPS19, RPS19BP1,
RPS2, RPS20, RPS23, RPS25, RPS26, RPS27A, RPS27L, RPS29, RPS3, RPS3A, RPS4X, RPS6, RPS6KA1, RPS6KA2, RPS6KA3, RPS6KA4, RPS6KA5, RPS6KA6, RPS6KB1, RPS6KB2, RPS6KC1, RPS7, RPS9, RPSA, RPTOR,
RPUSD1, RPUSD2, RPUSD3, RPUSD4, RRAD, RRAGA, RRAGC, RRAS, RRAS2, RRBP1, RREB1, RRM1, RRM2, RRM2B, RRN3, RRP1, RRP12, RRP15, RRP1B, RRP36, RRP8, RRP9, RRS1, RSAD1, RSAD2,
RSBN1, RSBN1L, RSF1, RSL1D1, RSL24D1, RSPH3, RSPH6A, RSPO1, RSPO2, RSPO3, RSPRY1, RSRC1, RSRC2, RSRP1, RSU1, RTBDN, RTCA, RTEL1, RTEL1-TNFRSF6B, RTF1, RTF2, RTKN, RTL10, RTL8C, RTN1,
RTN2, RTN3, RTN4, RTN4IP1, RTN4R, RTN4RL1, RTN4RL2, RTRAF, RTTN, RUBCN, RUBCNL, RUFY1, RUFY2, RUFY3, RUFY4, RUMY1, RUMY2, RUNDC3A, RUNX1, RUNX2, RUSC1, RUSC2, RUSF1, RUVBL1, RUVBL2,
RWDD1, RWDD2A, RWDD2B, RWDD3, RWDD4, RXFP3, RXRB, RXYLT1, RYBP, RYK, S100A1, S100A10, S100A11, S100A13, S100A16, S100A2, S100A3, S100A4, S100A9, S100P, S100Z, S1PR1, S1PR2, S1PR5, SAAL1,
SACK1A, SACK1B, SACK1D, SACK1E, SACK1F, SACK1G, SACM1L, SACS, SAE1, SAFB, SAFB2, SALL1, SAMD10, SAMD11, SAMD13, SAMD15, SAMD3, SAMD4A, SAMD4B, SAMD5, SAMM50, SAMTOR, SANBR, SAP130, SAP18,
SAP30L, SAPCD2, SAR1A, SAR1B, SARAF, SARM1, SARNP, SARS1, SARS2, SART1, SART3, SASS6, SAT1, SAT2, SATB1, SATB2, SAV1, SAXO1, SAXO2, SAXO6, SAYSD1, SBDS, SBF2, SBK1, SBK3,
SBNO1, SBNO2, SC5D, SCAF1, SCAF11, SCAF4, SCAF8, SCAI, SCAMP1, SCAMP2, SCAMP3, SCAMP4, SCAMP5, SCAND3, SCAP, SCAPER, SCARA3, SCARB1, SCARB2, SCARF2, SCCPDH, SCD, SCD5, SCFD2, SCG5,
SCGB2B2, SCGN, SCHIP1, SCLT1, SCLY, SCMH1, SCN1B, SCN3B, SCN4B, SCN8A, SCN9A, SCNN1A, SCNN1G, SCO1, SCO2, SCOC, SCP2, SCPEP1, SCRIB, SCRN2, SCRN3, SCRT1, SCUBE3, SCYL1, SCYL2,
SCYL3, SDAD1, SDC1, SDC3, SDC4, SDCBP, SDCBP2, SDCCAG8, SDE2, SDF2, SDF2L1, SDF4, SDHAF1, SDHAF2, SDHAF3, SDHAF4, SDHB, SDHC, SDHD, SDK1, SDR16C5, SDR39U1, SDR42E1, SDSL, SEC11C,
SEC13, SEC14L1, SEC14L2, SEC14L5, SEC16A, SEC22A, SEC22B, SEC22C, SEC23A, SEC23B, SEC23IP, SEC24A, SEC24B, SEC24C, SEC24D, SEC31A, SEC61A2, SEC61B, SEC61G, SEC62, SEC63, SECISBP2, SECISBP2L, SEH1L, SEL1L,
SEL1L2, SELENBP1, SELENOF, SELENOH, SELENOI, SELENOK, SELENOM, SELENON, SELENOO, SELENOS, SELENOT, SELENOV, SELENOW, SELL, SEM1, SEMA3B, SEMA3C, SEMA3F, SEMA4A, SEMA4B, SEMA4C, SEMA4F, SEMA4G, SEMA5A, SEMA5B,
SEMA6A, SEMA6C, SEMA6D, SEMA7A, SENP1, SENP2, SENP3, SENP5, SENP6, SENP7, SENP8, SEPHS1, SEPSECS, SEPTIN1, SEPTIN10, SEPTIN11, SEPTIN2, SEPTIN4, SEPTIN5, SEPTIN7, SEPTIN8, SEPTIN9, SERAC1, SERBP1, SERF2,
SERGEF, SERHL2, SERINC1, SERINC3, SERINC4, SERINC5, SERP1, SERP2, SERPINA1, SERPINB1, SERPINB2, SERPINB6, SERPINB9, SERPINE2, SERPINF1, SERPINH1, SERPINI1, SERTAD1, SERTAD2, SERTAD3, SESN1, SESN2, SESN3, SESTD1, SET,
SETBP1, SETD1A, SETD1B, SETD2, SETD3, SETD4, SETD5, SETD6, SETD7, SETD9, SETDB1, SETDB2, SETMAR, SETX, SEZ6, SEZ6L2, SF1, SF3A2, SF3A3, SF3B1, SF3B2, SF3B3, SF3B4, SF3B5, SF3B6,
SFI1, SFMBT1, SFMBT2, SFPQ, SFR1, SFRP1, SFRP5, SFSWAP, SFT2D1, SFT2D2, SFT2D3, SFTA2, SFTPC, SFXN2, SFXN3, SFXN4, SGCB, SGF29, SGIP1, SGK1, SGK2, SGK3, SGMS1, SGMS2, SGO1,
SGO2, SGPL1, SGPP1, SGSH, SGSM1, SGSM2, SGSM3, SGTA, SGTB, SH2B1, SH2B2, SH2B3, SH2D3A, SH2D4B, SH2D5, SH2D6, SH2D7, SH3BGR, SH3BGRL2, SH3BGRL3, SH3BP1, SH3BP2, SH3BP4, SH3BP5, SH3BP5L,
SH3GL1, SH3GL3, SH3GLB1, SH3KBP1, SH3PXD2A, SH3PXD2B, SH3RF1, SH3RF2, SH3RF3, SH3TC2, SH3YL1, SHANK1, SHANK3, SHARPIN, SHB, SHBG, SHC1, SHC2, SHC4, SHCBP1, SHCBP1L, SHF, SHFL, SHISA2, SHISA4,
SHISA6, SHISA8, SHISA9, SHISAL2A, SHISAL2B, SHLD1, SHLD2, SHLD3, SHMT1, SHOC2, SHOX2, SHPRH, SHQ1, SHROOM1, SHROOM3, SIAE, SIAH1, SIAH2, SIDT1, SIDT2, SIGIRR, SIGLEC6, SIGMAR1, SIK2, SIK3,
SIKE1, SIL1, SIM1, SIM2, SIN3A, SINHCAF, SIPA1, SIPA1L1, SIPA1L3, SIRAL2, SIRPA, SIRT1, SIRT2, SIRT3, SIRT5, SIRT6, SIRT7, SIVA1, SIX1, SIX2, SIX4, SIX5, SKA1, SKA2, SKA3,
SKAP2, SKI, SKIC2, SKIC3, SKIC8, SKIDA1, SKIL, SKOR1, SKOR2, SKP1, SKP2, SLA2, SLAIN2, SLBP, SLC10A3, SLC10A4, SLC10A7, SLC12A1, SLC12A2, SLC12A4, SLC12A6, SLC12A7, SLC12A8, SLC12A9, SLC15A4
